# regulation of fatty acid metabolic process

Organism: Macaca mulatta
Source: Gene Ontology annotations
Aspect: biological process
Evidence codes: IEA electronic annotation

Any process that modulates the frequency, rate or extent of the chemical reactions and pathways involving fatty acids.

Genes annotated directly: involved in, IEA (4):
PPARA, ABCD2, ABCD1, PRKAG2

Further genes annotated to more specific terms (68):
- A0A5F7ZRZ2
- ABCB11 (ATP binding cassette subfamily B member 11)
- ACACB (acetyl-CoA carboxylase beta)
- ACADVL (acyl-CoA dehydrogenase very long chain)
- ADIPOQ (adiponectin, C1Q and collagen domain containing)
- AKT1 (AKT serine/threonine kinase 1)
- AKT2 (AKT serine/threonine kinase 2)
- ANGPTL4 (angiopoietin like 4)
- APOA4 (apolipoprotein A4)
- APOA5 (apolipoprotein A5)
- APOC1 (apolipoprotein C1)
- APPL2 (adaptor protein, phosphotyrosine interacting with PH domain and leucine zipper 2)
- BCKDK (branched chain keto acid dehydrogenase kinase)
- BRCA1 (BRCA1 DNA repair associated)
- CD74 (CD74 molecule)
- COP1 (COP1 E3 ubiquitin ligase)
- DCAF5 (DDB1 and CUL4 associated factor 5)
- EIF6 (eukaryotic translation initiation factor 6)
- ELOVL5 (ELOVL fatty acid elongase 5)
- ERLIN1 (ER lipid raft associated 1)
- ERLIN2 (ER lipid raft associated 2)
- ETFBKMT (electron transfer flavoprotein subunit beta lysine methyltransferase)
- FABP3 (fatty acid binding protein 3)
- FABP5 (fatty acid binding protein 5)
- GDF15 (growth differentiation factor 15)
- GIP (gastric inhibitory polypeptide)
- IL1B (interleukin 1 beta)
- INS (insulin)
- IRS1 (insulin receptor substrate 1)
- IRS2 (insulin receptor substrate 2)
- KAT2B (lysine acetyltransferase 2B)
- KIF12 (kinesin family member 12)
- KLHL25 (kelch like family member 25)
- LONP2 (lon peptidase 2, peroxisomal)
- LPGAT1 (lysophosphatidylglycerol acyltransferase 1)
- MID1IP1 (MID1 interacting protein 1)
- MLXIPL (MLX interacting protein like)
- MLYCD (malonyl-CoA decarboxylase)
- NCOR1 (nuclear receptor corepressor 1)
- NR1H2 (nuclear receptor subfamily 1 group H member 2)
- NR1H3 (nuclear receptor subfamily 1 group H member 3)
- OSGIN1 (oxidative stress induced growth inhibitor 1)
- PDK1 (pyruvate dehydrogenase kinase 1)
- PDK2 (pyruvate dehydrogenase kinase 2)
- PDK3 (pyruvate dehydrogenase kinase 3)
- PDK4 (pyruvate dehydrogenase kinase 4)
- PDP1 (pyruvate dehydrogenase phosphatase catalytic subunit 1)
- PDPR (pyruvate dehydrogenase phosphatase regulatory subunit)
- PGK1 (phosphoglycerate kinase 1)
- PIBF1 (progesterone immunomodulatory binding factor 1)
- PLA2G3 (phospholipase A2 group III)
- PLAA (phospholipase A2 activating protein)
- PLIN5 (perilipin 5)
- PLPBP (pyridoxal phosphate binding protein)
- PPARD (peroxisome proliferator activated receptor delta)
- PPARG (peroxisome proliferator activated receptor gamma)
- PTGS2 (prostaglandin-endoperoxide synthase 2)
- SIRT1 (sirtuin 1)
- SIRT2 (sirtuin 2)
- SIRT4 (sirtuin 4)
- SLC22A13 (solute carrier family 22 member 13)
- SLC45A3 (solute carrier family 45 member 3)
- SOX9 (SRY-box transcription factor 9)
- TPK1 (thiamin pyrophosphokinase 1)
- TRIB3 (tribbles pseudokinase 3)
- TYSND1 (trypsin like peroxisomal matrix peptidase 1)
- UBR4 (ubiquitin protein ligase E3 component n-recognin 4)
- WDTC1 (WD and tetratricopeptide repeats 1)

Identifier: GO:0019217
Synonyms: regulation of fatty acid metabolism
Parent terms: is a regulation of ketone metabolic process; is a regulation of lipid metabolic process; is a regulation of small molecule metabolic process
Regulates: regulates fatty acid metabolic process
Child terms with annotated genes: regulation of fatty acid biosynthetic process (38); negative regulation of fatty acid metabolic process (26); positive regulation of fatty acid metabolic process (28); regulation of fatty acid oxidation (23); regulation of acyl-CoA biosynthetic process (11)
